regulation of cell development
Caenorhabditis elegans, Gene Ontology annotations

Any process that modulates the rate, frequency or extent of the progression of the cell over time, from its formation to the mature structure. Cell development does not include the steps involved in committing a cell to a specific fate.

Identifier: GO:0060284
Parent terms: is a regulation of cell differentiation
Regulates: regulates cell development
Child terms with annotated genes: positive regulation of cell development (41); negative regulation of cell development (21); regulation of neurogenesis (49); regulation of cell maturation (15); regulation of hemopoiesis (1); regulation of oogenesis (23)
Aspect: biological process
Evidence codes: IMP mutant phenotype

Genes annotated directly (1):
- cdc-14 (Tyrosine-protein phosphatase cdc-14): involved in, IMP PMID:15247923

Further genes annotated to more specific terms (86):
- atx-2 (Ataxin-2 homolog;Sm domain-containing protein)
- cdk-5 (Cyclin-dependent-like kinase 5)
- cebp-1 (CCAAT/enhancer-binding protein homolog 1)
- ceh-18 (Homeobox protein ceh-18;POU domain protein)
- cif-1 (COP9/Signalosome and eIF3 complex-shared subunit 1)
- clec-38 (C-type lectin domain-containing protein 38)
- cnd-1 (Neurogenic differentiation factor 1)
- cpi-2 (Cystatin cpi-2)
- csn-1 (COP9 signalosome complex subunit 1)
- csn-2 (COP9 signalosome complex subunit 2)
- csn-3 (COP9 signalosome complex subunit 3)
- csn-4 (COP9 signalosome complex subunit 4)
- csn-5 (COP9 signalosome complex subunit 5)
- csn-6 (COP9 signalosome complex subunit 6)
- cyy-1 (Cyclin-Y)
- dlk-1 (Mitogen-activated protein kinase kinase kinase dlk-1)
- dma-1 (LRRCT domain-containing protein)
- dpy-23 (AP-2 complex subunit mu)
- efa-6 (Exchange factor for Arf-6)
- egrh-1 (Early growth response factor homolog 1)
- ets-4 (Transcription factor ets-4)
- fem-3 (Sex-determination protein fem-3)
- fog-2 (F-box domain-containing protein)
- fog-3 (Anti-proliferative protein domain-containing protein)
- fsn-1 (F-box/SPRY domain-containing protein 1)
- gck-1 (Germinal center kinase 1;non-specific serine/threonine protein kinase)
- gld-1 (Female germline-specific tumor suppressor gld-1)
- glo-4 (X-linked retinitis pigmentosa GTPase regulator homolog)
- grdn-1 (Girdin homolog)
- gsa-1 (Guanine nucleotide-binding protein G(s) subunit alpha)
- hlh-14 (Helix-loop-helix protein 14)
- hlh-25 (Helix-loop-helix protein 25)
- hlh-26 (Helix-loop-helix protein 26)
- hlh-27 (BHLH domain-containing protein)
- ima-3 (Importin subunit alpha-3)
- kin-1 (cAMP-dependent protein kinase catalytic subunit)
- kin-2 (cAMP-dependent protein kinase regulatory subunit)
- kpc-1 (Furin-like protease kpc-1)
- lin-22 (Helix-loop-helix protein lin-22)
- lin-32 (Protein lin-32)
- lin-41 (Protein lin-41)
- lin-44 (Abnormal cell lineage protein 44)
- lin-52 (Protein lin-52)
- lin-9 (Protein lin-9)
- mag-1 (Protein mago nashi homolog)
- mak-2 (MAP kinase-activated protein kinase mak-2)
- mek-1 (Dual specificity mitogen-activated protein kinase kinase mek-1)
- mkk-4 (MAP kinase kinase mkk-4)
- mlk-1 (Mitogen-activated protein kinase kinase kinase mlk-1)
- mls-2 (Homeobox protein mls-2)
- mnr-1 (Menorin)
- myrf-1 (Myelin regulatory factor homolog 1, N-terminal)
- myrf-2 (Myelin regulatory factor homolog 2, N-terminal)
- nfm-1 (FERM domain-containing protein)
- ngn-1 (Helix-loop-helix protein ngn-1)
- odr-1 (guanylate cyclase)
- oma-1 (CCCH-type zinc finger protein oma-1)
- oma-2 (CCCH-type zinc finger protein oma-2)
- pam-1 (Puromycin-sensitive aminopeptidase)
- pde-6 (Phosphodiesterase;putative 3',5'-cyclic phosphodiesterase pde-6)
- plx-2 (Plexin-2)
- pmk-3 (Mitogen-activated protein kinase pmk-3;mitogen-activated protein kinase)
- png-1 (Peptide-N(4)-(N-acetyl-beta-glucosaminyl)asparagine amidase)
- ppm-2 (putative protein phosphatase 2C T23F11.1)
- rba-1 (putative histone-binding protein rba-1)
- ref-1 (Regulator of fusion ref-1)
- rig-6 (Contactin rig-6)
- rnp-1 (RNA-binding protein rnp-1)
- rnp-4 (RNA-binding protein rnp-4)
- rpm-1 (E3 ubiquitin-protein ligase rpm-1)
- sig-7 (Peptidyl-prolyl cis-trans isomerase sig-7)
- simr-1 (Protein simr-1)
- slt-1 (Slit homolog 1 protein)
- tub-1 (Tubby protein homolog 1)
- unc-116 (Kinesin heavy chain)
- unc-119 (Protein unc-119)
- unc-13 (Phorbol ester/diacylglycerol-binding protein unc-13;Protein kinase C)
- unc-40 (Netrin receptor unc-40)
- unc-5 (Netrin receptor unc-5)
- unc-53 (Adapter protein unc-53;Calponin-homology (CH) domain-containing protein)
- vab-3 (Paired box protein 6 homolog)
- vha-19 (V-type proton ATPase subunit S1)
- vhp-1 (Tyrosine-protein phosphatase vhp-1;protein-tyrosine-phosphatase)
- wee-1.3 (Membrane-associated tyrosine- and threonine-specific cdc2-inhibitory kinase wee-1.3)
- zag-1 (Zinc finger E-box-binding homeobox protein zag-1)
- ZK353.9 (PITH domain-containing protein ZK353.9)
